# Fads2

Organism: Mus musculus
Source: miEAA, miRTarBase mature

microRNAs (3):
- mmu-miR-9-5p
- mmu-miR-124-3p
- mmu-miR-758-3p
